microRNA set: Neoplasms Squamous Cell
Species: Homo sapiens
Database: miEAA, MNDR precursor

microRNAs (129):
hsa-mir-1302-5 hsa-mir-526a-1 hsa-mir-320b-1 hsa-mir-513a-1 hsa-mir-516b-1 hsa-mir-1285-1 hsa-mir-7-2 hsa-mir-320b-2 hsa-mir-512-2 hsa-mir-1285-2 hsa-mir-199a-1 hsa-mir-24-1 hsa-mir-135a-1 hsa-mir-1302-1 hsa-mir-101-1 hsa-mir-133a-1 hsa-mir-371a hsa-mir-548a-3 hsa-mir-19b-1 hsa-let-7a-3 hsa-mir-29b-2 hsa-mir-550b-1 hsa-mir-509-1 hsa-mir-451a hsa-mir-550a-1
hsa-mir-133a-2 hsa-mir-128-1 hsa-mir-29b-1 hsa-mir-516a-1 hsa-mir-548d-1 hsa-mir-1184-1 hsa-mir-548a-1 hsa-let-7f-1 hsa-mir-124-1 hsa-mir-519a-2 hsa-mir-9-1 hsa-mir-153-1 hsa-mir-3179-1 hsa-mir-320c-1 hsa-mir-1302-2 hsa-mir-103a-2 hsa-mir-203a hsa-mir-514a-3 hsa-mir-9-3 hsa-mir-7-1 hsa-mir-3179-2 hsa-mir-30c-1 hsa-mir-26a-1 hsa-mir-125b-2 hsa-mir-320d-2
hsa-mir-1302-3 hsa-mir-103b-2 hsa-mir-941-3 hsa-mir-3179-3 hsa-mir-1972-1 hsa-mir-1233-1 hsa-mir-124-2 hsa-mir-138-2 hsa-mir-1233-2 hsa-mir-320d-1 hsa-mir-516b-2 hsa-mir-526a-2 hsa-mir-103a-1 hsa-mir-1-1 hsa-mir-521-1 hsa-mir-105-1 hsa-mir-329-2 hsa-mir-376a-1 hsa-mir-103b-1 hsa-mir-9-2 hsa-let-7a-1 hsa-mir-320c-2 hsa-mir-1-2 hsa-mir-3130-2 hsa-mir-550b-2
hsa-let-7f-2 hsa-mir-151a hsa-mir-509-3 hsa-mir-548a-2 hsa-mir-124-3 hsa-mir-521-2 hsa-mir-138-1 hsa-mir-7-3 hsa-mir-450a-1 hsa-mir-196a-2 hsa-mir-3130-1 hsa-mir-196a-1 hsa-mir-19b-2 hsa-mir-509-2 hsa-let-7a-2 hsa-mir-30c-2 hsa-mir-513a-2 hsa-mir-1302-7 hsa-mir-128-2 hsa-mir-105-2 hsa-mir-194-1 hsa-mir-101-2 hsa-mir-135a-2 hsa-mir-16-1 hsa-mir-550a-2
hsa-mir-1302-8 hsa-mir-1302-4 hsa-mir-664a hsa-mir-486-1 hsa-mir-26a-2 hsa-mir-450a-2 hsa-mir-153-2 hsa-mir-378d-2 hsa-mir-941-4 hsa-mir-514a-1 hsa-mir-518a-1 hsa-mir-514a-2 hsa-mir-125b-1 hsa-mir-378d-1 hsa-mir-376a-2 hsa-mir-329-1 hsa-mir-518a-2 hsa-mir-550a-3 hsa-mir-194-2 hsa-mir-512-1 hsa-mir-199a-2 hsa-mir-24-2 hsa-mir-16-2 hsa-mir-516a-2 hsa-mir-941-1
hsa-mir-663a hsa-mir-548d-2 hsa-mir-519a-1 hsa-mir-1302-6
